nephrotic syndrome type 22
Rattus norvegicus, Alliance of Genome Resources disease annotations

A familial nephrotic syndrome characterized by onset of progressive kidney dysfunction in infancy, edema, hypoproteinemia, proteinuria, microscopic hematuria, effacement of the podocyte foot processes, glomerulosclerosis, and thickening of the glomerular basement membrane that has material basis in homozygous or compound heterozygous mutation in the NOS1AP gene on chromosome 1q23.3.

Identifier: DOID:0112268
Synonyms: NOS1AP-RELATED CONDITION; NPHS22
Parent terms: is a autosomal recessive disease; is a familial nephrotic syndrome
Evidence codes: IEA electronic annotation

Associated genes (2):
- C13h1orf226 (similar to human chromosome 1 open reading frame 226): implicated via orthology, IEA based on NOS1AP (Hsa)
- Nos1ap (nitric oxide synthase 1 adaptor protein): implicated via orthology, IEA based on NOS1AP (Hsa)
